# hypoxia-inducible factor-proline dioxygenase activity

Organism: Homo sapiens
Source: Gene Ontology annotations
Aspect: molecular function
Evidence codes: EXP inferred from experiment; IDA direct assay; IEA electronic annotation

Catalysis of the reaction: 2-oxoglutarate + L-prolyl-[hypoxia-inducible factor alpha subunit] + O2 = CO2 + succinate + trans-4-hydroxy-L-prolyl-[hypoxia-inducible factor alpha subunit].

Genes annotated directly (4):
- EGLN3 (egl-9 family hypoxia inducible factor 3): enables, EXP PMID:11598268; IEA
- EGLN1 (egl-9 family hypoxia inducible factor 1): enables, IDA PMID:11598268; EXP PMID:25129147; IEA
- P4HTM (prolyl 4-hydroxylase, transmembrane): enables, EXP PMID:17726031; IEA
- EGLN2 (egl-9 family hypoxia inducible factor 2): enables, EXP PMID:11595184; EXP PMID:12039559; EXP PMID:15925519; IEA

Identifier: GO:0160082
Synonyms: HIF prolyl hydroxylase
Parent terms: is a peptidyl-proline 4-dioxygenase activity
